Pathway: Signaling events mediated by PRL
Species: Rattus norvegicus
Database: NCI-Nature Pathway Interaction Database, Enrichment Map gene sets
Note: members projected from human orthologs

Genes (20):
- Agt (angiotensinogen)
- Atf5 (activating transcription factor 5)
- Bcar1 (BCAR1 scaffold protein, Cas family member)
- Ccna2 (cyclin A2)
- Ccne1 (cyclin E1)
- Cdk2 (cyclin dependent kinase 2)
- Cdkn1a (cyclin-dependent kinase inhibitor 1A)
- Egr1 (early growth response 1)
- Itga1 (integrin subunit alpha 1)
- Itgb1 (integrin subunit beta 1)
- Mapk1 (mitogen activated protein kinase 1)
- Mapk3 (mitogen activated protein kinase 3)
- Ptp4a1 (protein tyrosine phosphatase 4A1)
- Ptp4a3 (protein tyrosine phosphatase 4A3)
- Rabggta (Rab geranylgeranyltransferase subunit alpha)
- Rabggtb (Rab geranylgeranyltransferase subunit beta)
- Rac1 (Rac family small GTPase 1)
- Rhoa (ras homolog family member A)
- Rhoc (ras homolog family member C)
- Src (SRC proto-oncogene, non-receptor tyrosine kinase)
